Gene set: MP_LETHALITY_THROUGHOUT_FETAL_GROWTH_AND_DEVELOPMENT_INCOMPLETE_PENETRANCE
Species: Mus musculus
Database: MSigDB 2026.2.Mm, Mammalian Phenotype Ontology
Description: the appearance of lower than Mendelian ratios of organisms of a given genotype due to death of some, but not all of the organisms between the completion of organogenesis and birth (Mus: E14 to approximately E18.5)
Exact source: MP:0011109

Members (209):
Abca1, Aco1, Actc1, Adam17, Aip, Angptl4, Apaf1, Apc, Arf6, Asxl1, Ate1, Atp7a, B9d1, Bag6, Bicc1, Birc6, Bmp4, Brca2, Btbd7, Bud23, Cacna1c, Calr, Capn2, Carm1, Cbl,
Cc2d2a, Cd274, Cdc42ep1, Cdkn1c, Cers1, Chd2, Chd7, Chrd, Chst14, Chtop, Clec1b, Clxn, Cop1, Cpap, Creb1, Crebbp, Crk, Csgalnact1, Csnk1d, Cul4b, Cxcl12, Cxcr4, Daam1, Ddc, Ddx3x,
Dock1, Egfl7, Egfr, Emb, Ep300, Erbb3, Etv5, F11r, F2, F2r, Fbxl20, Fbxw8, Fes, Fgf15, Fgfr1, Fgfrl1, Fkbp1a, Flna, Flrt2, Foxb1, Foxj1, Foxp1, Foxq1, Fras1, Fryl,
Galnt1, Gata1, Gata2, Gfus, Ggcx, Ghitm, Gja1, Gjb5, Gnb1, Gskip, Heg1, Hes1, Hexim1, Hoxa13, Hs6st1, Hsd17b2, Htt, Ift140, Ift88, Igf2, Igf2r, Inpp5e, Jag1, Jarid2, Kdm2b,
Kdm4b, Kitl, Klf3, Larp7, Lgr4, Lig4, Lrp1, Ltbp1, Maf, Maz, Mgat2, Mks1, Mrtfb, mt-Rnr2, Myh10, Ndst1, Nedd4, Nek7, Nfat5, Nfe2l1, Npm1, Nuak2, Ovol1, Oxsr1, Patz1,
Pax2, Pax3, Pcsk6, Pdgfb, Pdgfra, Pdgfrb, Pdpn, Pds5b, Phactr4, Phf13, Pierce1, Pik3cb, Pitx2, Pkd1, Plod2, Pogz, Pole4, Pon3, Por, Prdm1, Prkd1, Ptch1, Pth1r, Ptk2, Ptpn9,
Rad50, Rad9b, Rai1, Rap1b, Rapgef2, Rce1, Rpl5, Rtl1, Rxra, Ryr2, Sall4, Sar1b, Sav1, Scn1a, Scrib, Senp1, Shh, Shox2, Sinhcaf, Sirt1, Ski, Slx4, Smg9, Socs3, Sod2,
Sos1, Sp2, Srebf1, Srsf10, Ssbp3, Stim1, Stx1a, Sumo1, Tal1, Tcf7l1, Tctn3, Tfpi, Tgfb1, Tgfbr3, Th, Tle3, Tll1, Traf2, Trio, Trp53, Trpm6, Tsc2, Ube2l3, Uggt1, Vcan,
Vezf1, Wdr11, Wiz, Wnt1, Ybx1, Yy1, Zfp36l3, Zfp57, Zfpm1
